# ECONAZOLE NITRATE

Organism: Homo sapiens
Source: DGIdb

Targets (14):
- AR (androgen receptor): DTC
- ATXN2 (ataxin 2): DTC
- BAZ2B (bromodomain adjacent to zinc finger domain 2B): DTC
- CYP3A4 (cytochrome P450 family 3 subfamily A member 4): DTC
- HSP90AA1 (heat shock protein 90 alpha family class A member 1): DTC
- KCNH2 (potassium voltage-gated channel subfamily H member 2): DTC
- MAPK1 (mitogen-activated protein kinase 1): DTC
- NPY1R (neuropeptide Y receptor Y1): DTC
- NPY2R (neuropeptide Y receptor Y2): DTC
- NR1I2 (nuclear receptor subfamily 1 group I member 2): PharmGKB
- TP53 (tumor protein p53): DTC
- TRPM2 (transient receptor potential cation channel subfamily M member 2): blocker; GuideToPharmacology
- TRPV5 (transient receptor potential cation channel subfamily V member 5): blocker; GuideToPharmacology
- VDR (vitamin D receptor): DTC
